Organism: Homo sapiens
Source: miEAA, GO Annotations indirect mature

microRNAs (47):
- hsa-miR-1292-5p
- hsa-miR-136-5p
- hsa-miR-181b-2-3p
- hsa-miR-181b-3p
- hsa-miR-221-5p
- hsa-miR-3064-3p
- hsa-miR-3127-3p
- hsa-miR-3156-5p
- hsa-miR-3667-3p
- hsa-miR-3679-3p
- hsa-miR-3938
- hsa-miR-3974
- hsa-miR-4252
- hsa-miR-433-5p
- hsa-miR-4420
- hsa-miR-4433a-3p
- hsa-miR-4471
- hsa-miR-4683
- hsa-miR-4691-5p
- hsa-miR-4715-3p
- hsa-miR-4738-3p
- hsa-miR-4768-3p
- hsa-miR-4786-5p
- hsa-miR-4793-3p
- hsa-miR-4793-5p
- hsa-miR-4794
- hsa-miR-508-5p
- hsa-miR-5193
- hsa-miR-6502-3p
- hsa-miR-6512-3p
- hsa-miR-653-3p
- hsa-miR-660-3p
- hsa-miR-664a-5p
- hsa-miR-6716-3p
- hsa-miR-6720-5p
- hsa-miR-6749-3p
- hsa-miR-6756-3p
- hsa-miR-6792-3p
- hsa-miR-6807-5p
- hsa-miR-6840-5p
- hsa-miR-6849-3p
- hsa-miR-6888-5p
- hsa-miR-7161-3p
- hsa-miR-766-3p
- hsa-miR-7703
- hsa-miR-8059
- hsa-miR-8073

microRNA set: dinucleotide phosphatase activity (GO:0004551)
